Organism: Homo sapiens
Source: miEAA, GO Annotations indirect mature

microRNAs (108):
- hsa-miR-122-5p
- hsa-miR-1231
- hsa-miR-1257
- hsa-miR-1277-5p
- hsa-miR-1281
- hsa-miR-1285-5p
- hsa-miR-1297
- hsa-miR-1299
- hsa-miR-1343-3p
- hsa-miR-141-3p
- hsa-miR-148b-3p
- hsa-miR-150-5p
- hsa-miR-190a-3p
- hsa-miR-197-3p
- hsa-miR-1976
- hsa-miR-200a-3p
- hsa-miR-223-5p
- hsa-miR-23a-5p
- hsa-miR-23b-5p
- hsa-miR-26a-5p
- hsa-miR-26b-5p
- hsa-miR-297
- hsa-miR-302c-5p
- hsa-miR-3065-5p
- hsa-miR-3152-5p
- hsa-miR-3187-3p
- hsa-miR-32-5p
- hsa-miR-320a-3p
- hsa-miR-335-5p
- hsa-miR-3529-3p
- hsa-miR-3655
- hsa-miR-3689d
- hsa-miR-3690
- hsa-miR-375-3p
- hsa-miR-3924
- hsa-miR-4254
- hsa-miR-4267
- hsa-miR-4279
- hsa-miR-4288
- hsa-miR-4435
- hsa-miR-4465
- hsa-miR-4485-5p
- hsa-miR-4494
- hsa-miR-4501
- hsa-miR-4517
- hsa-miR-4529-5p
- hsa-miR-4653-3p
- hsa-miR-4699-3p
- hsa-miR-4701-5p
- hsa-miR-4716-5p
- hsa-miR-4722-3p
- hsa-miR-4728-3p
- hsa-miR-4735-5p
- hsa-miR-4775
- hsa-miR-4781-3p
- hsa-miR-4797-5p
- hsa-miR-493-5p
- hsa-miR-495-3p
- hsa-miR-499b-5p
- hsa-miR-5011-5p
- hsa-miR-511-3p
- hsa-miR-512-5p
- hsa-miR-548e-5p
- hsa-miR-548s
- hsa-miR-552-5p
- hsa-miR-5579-5p
- hsa-miR-5580-3p
- hsa-miR-5583-3p
- hsa-miR-567
- hsa-miR-5688
- hsa-miR-576-5p
- hsa-miR-588
- hsa-miR-590-3p
- hsa-miR-6083
- hsa-miR-6128
- hsa-miR-6134
- hsa-miR-615-5p
- hsa-miR-632
- hsa-miR-6501-3p
- hsa-miR-6507-5p
- hsa-miR-6513-3p
- hsa-miR-660-3p
- hsa-miR-6727-3p
- hsa-miR-6736-3p
- hsa-miR-6747-3p
- hsa-miR-6778-3p
- hsa-miR-6783-3p
- hsa-miR-6787-3p
- hsa-miR-6791-3p
- hsa-miR-6829-3p
- hsa-miR-6830-5p
- hsa-miR-6836-3p
- hsa-miR-6851-5p
- hsa-miR-6852-5p
- hsa-miR-6867-5p
- hsa-miR-6880-5p
- hsa-miR-7-1-3p
- hsa-miR-7-2-3p
- hsa-miR-7847-3p
- hsa-miR-7977
- hsa-miR-8062
- hsa-miR-875-3p
- hsa-miR-9-5p
- hsa-miR-92a-3p
- hsa-miR-92b-3p
- hsa-miR-939-3p
- hsa-miR-99a-3p
- hsa-miR-99b-3p

microRNA set: cerebellar Purkinje cell differentiation (GO:0021702)
